# SM(d18:0/12:0)

Organism: Homo sapiens
Source: Harmonizome dataset HMDB Metabolites of Enzymes
Set type: metabolite
Association: protein-metabolite associations by manual literature curation
Measurement: association by literature curation

Genes (48):
B3GALT5 B3GAT1 B3GNT5 CD1A CD1B CD1C CD1D CD1E CPTP ENPP7 GBA2 GBGT1 GLTP GLTPD2 GM2A GPAA1 LBP NPC2 PIGA PIGB PIGC PIGF PIGG PIGH PIGK
PIGL PIGM PIGN PIGO PIGP PIGQ PIGS PIGT PIGU PIGV PIGW PIGX PIGY PIGZ PLCD3 PLEKHA8 PLEKHA8P1 PSAP SAMD8 SMPD1 SMPD2 SMPD3 SMPD4

Link: http://www.hmdb.ca/metabolites/HMDB12084
